dilated cardiomyopathy 1R
Mus musculus, Alliance of Genome Resources disease annotations

A dilated cardiomyopathy that has material basis in mutation in the ACTC1 gene on chromosome 15q14.

Identifier: DOID:0110456
Synonyms: CMD1R
Parent terms: is a autosomal dominant disease; is a dilated cardiomyopathy
Evidence codes: IEA electronic annotation; TAS traceable author statement

Associated genes (1):
- Actc1 (actin, alpha, cardiac muscle 1): implicated, TAS (Tg(Myh6-Actc1*R312H)307Iko) PMID:20713897 | implicated via orthology, IEA based on ACTC1 (Hsa)
